# CCL21-activated CCR7 signaling pathway

Organism: Canis lupus familiaris
Source: Gene Ontology annotations
Aspect: biological process
Evidence codes: IEA electronic annotation

The series of molecular signals initiated by the binding of the C-C chemokine CCL21 to a C-C chemokine type 7 receptor (CCR7) on the surface of a target cell, and ending with the regulation of a downstream cellular process, e.g. transcription.

Genes annotated directly (2):
- CCL21 (C-C motif chemokine ligand 21): involved in, IEA
- CCR7 (C-C motif chemokine receptor 7): involved in, IEA

Identifier: GO:0038120
Synonyms: CCL21-activated CCR7 signalling pathway
Parent terms: is a chemokine (C-C motif) ligand 21 signaling pathway; is a C-C chemokine receptor CCR7 signaling pathway
